# N-acylethanolamine metabolic process

Organism: Caenorhabditis elegans
Source: Gene Ontology annotations
Aspect: biological process
Evidence codes: IBA biological aspect of ancestor; IDA direct assay; IEA electronic annotation; ISS sequence or structural similarity

The chemical reactions and pathways involving N-acylethanolamines. An N-acylethanolamine is an ethanolamine substituted at nitrogen by an acyl group.

Genes annotated directly (3):
- nape-1 (N-acyl-phosphatidylethanolamine-hydrolyzing phospholipase D 1): involved in, IDA PMID:25423491; IBA; IEA
- nape-2 (N-acyl-phosphatidylethanolamine-hydrolyzing phospholipase D 2): involved in, IDA PMID:25423491; IBA; IEA
- Y55D5A.3 (N-acylethanolamine-hydrolyzing acid amidase subunit beta): involved in, ISS

Genes annotated directly: involved in, IBA (4):
T22G5.1, T09B9.3, ZC155.4, T12B3.3

Identifier: GO:0070291
Synonyms: N-acylethanolamine metabolism; NAE metabolic process; NAE metabolism
Parent terms: is a primary alcohol metabolic process
